# glutamate-gated calcium ion channel activity (GO:0022849)

Organism: Homo sapiens
Source: miEAA, GO Annotations indirect mature

microRNAs (126):
hsa-miR-1179, hsa-miR-1185-5p, hsa-miR-1199-5p, hsa-miR-1228-3p, hsa-miR-125a-3p, hsa-miR-125b-5p, hsa-miR-126-3p, hsa-miR-1265, hsa-miR-1276, hsa-miR-1277-5p, hsa-miR-1295b-5p, hsa-miR-1304-3p, hsa-miR-130b-5p, hsa-miR-136-5p, hsa-miR-1470, hsa-miR-148a-5p, hsa-miR-190a-3p, hsa-miR-1912-3p, hsa-miR-192-3p, hsa-miR-2116-3p, hsa-miR-216a-5p, hsa-miR-216b-5p, hsa-miR-223-5p, hsa-miR-2355-5p, hsa-miR-297,
hsa-miR-3123, hsa-miR-3130-5p, hsa-miR-3154, hsa-miR-3160-5p, hsa-miR-3180-5p, hsa-miR-3183, hsa-miR-3184-3p, hsa-miR-3190-3p, hsa-miR-329-3p, hsa-miR-335-5p, hsa-miR-3614-3p, hsa-miR-362-3p, hsa-miR-363-5p, hsa-miR-3665, hsa-miR-3679-5p, hsa-miR-3691-3p, hsa-miR-371b-5p, hsa-miR-373-5p, hsa-miR-3914, hsa-miR-3915, hsa-miR-3924, hsa-miR-3925-5p, hsa-miR-3928-3p, hsa-miR-3941, hsa-miR-411-5p,
hsa-miR-4257, hsa-miR-4267, hsa-miR-4297, hsa-miR-4303, hsa-miR-4469, hsa-miR-4482-5p, hsa-miR-4667-3p, hsa-miR-4670-5p, hsa-miR-4691-5p, hsa-miR-4710, hsa-miR-4723-3p, hsa-miR-4753-3p, hsa-miR-4762-3p, hsa-miR-4766-5p, hsa-miR-4768-5p, hsa-miR-4769-3p, hsa-miR-4779, hsa-miR-483-3p, hsa-miR-495-5p, hsa-miR-500a-5p, hsa-miR-501-5p, hsa-miR-5010-3p, hsa-miR-5011-5p, hsa-miR-511-3p, hsa-miR-515-5p,
hsa-miR-5189-3p, hsa-miR-5196-3p, hsa-miR-519d-5p, hsa-miR-519e-5p, hsa-miR-520a-5p, hsa-miR-525-5p, hsa-miR-532-3p, hsa-miR-5581-5p, hsa-miR-5589-3p, hsa-miR-567, hsa-miR-5699-5p, hsa-miR-583, hsa-miR-603, hsa-miR-6077, hsa-miR-6124, hsa-miR-616-5p, hsa-miR-6502-3p, hsa-miR-6515-3p, hsa-miR-657, hsa-miR-670-3p, hsa-miR-6732-5p, hsa-miR-6745, hsa-miR-6747-5p, hsa-miR-6749-3p, hsa-miR-6751-3p,
hsa-miR-6752-5p, hsa-miR-6769b-3p, hsa-miR-6770-5p, hsa-miR-6792-3p, hsa-miR-6795-3p, hsa-miR-6800-3p, hsa-miR-6804-5p, hsa-miR-6806-5p, hsa-miR-6807-5p, hsa-miR-6817-3p, hsa-miR-6832-5p, hsa-miR-6833-3p, hsa-miR-6840-3p, hsa-miR-6842-5p, hsa-miR-6849-3p, hsa-miR-6858-3p, hsa-miR-6867-5p, hsa-miR-6873-3p, hsa-miR-6887-3p, hsa-miR-7-5p, hsa-miR-7110-3p, hsa-miR-7110-5p, hsa-miR-7515, hsa-miR-765, hsa-miR-8485,
hsa-miR-873-5p
